Disease: nemaline myopathy 9
Species: Rattus norvegicus
Database: Alliance of Genome Resources disease annotations
Description: A nemaline myopathy characterized by onset in early infancy of muscle weakness with variable severity that has material basis in homozygous or compound heterozygous mutation in the KLHL41 gene on chromosome 2q31.
Identifier: DOID:0110929
Synonyms: NEM9
Parent terms: is a autosomal recessive disease; is a nemaline myopathy
Evidence codes: IEA electronic annotation

Associated genes (1):
- Klhl41 (kelch-like family member 41): implicated via orthology, IEA based on KLHL41 (Hsa)
